ANKRD7 (Homo sapiens): relations recorded in curated interaction databases

ANKRD7 interacts with HSPB1 (IntAct/BioGRID) [PMID 25277244]; MARK3 (IntAct/HPRD) [PMID 16169070].